Transcription factor: ID3 (inhibitor of DNA binding 3)
Species: Homo sapiens
Database: TFLink, small-scale evidence

Targets (5):
- CDKN1A (cyclin dependent kinase inhibitor 1A): chromatin immunoprecipitation assay, inferred by curator [GTRD, TFactS_via_DoRothea]; PMID 22761861, 17639499, 27924024
- CDKN2A (cyclin dependent kinase inhibitor 2A): inferred by curator [TFactS_via_DoRothea]; PMID 22761861, 17639499
- VEGFA (vascular endothelial growth factor A): chromatin immunoprecipitation assay, inferred by curator [ReMap, TRRUST]; PMID 16926250, 29087512, 29126285
- TCF3 (transcription factor 3): inferred by curator [TRRUST]; PMID 24492847, 29087512
- TCF7L1 (transcription factor 7 like 1): inferred by curator [TRRUST]; PMID 24492847, 29087512
